Organism: Caenorhabditis elegans
Source: Gene Ontology annotations
Aspect: biological process
Evidence codes: IBA biological aspect of ancestor

Genes annotated directly (1):
- bckd-1B (2-oxoisovalerate dehydrogenase subunit beta, mitochondrial): involved in, IBA

GO term: response to nutrient
Any process that results in a change in state or activity of a cell or an organism (in terms of movement, secretion, enzyme production, gene expression, etc.) as a result of a nutrient stimulus.
Identifier: GO:0007584
Synonyms: response to nutrients
Parent terms: is a response to nutrient levels; is a response to chemical
